carbuncle
Homo sapiens, Harmonizome dataset DISEASES Text-mining Gene-Disease Association Evidence Scores

Set type: disease
Association: gene-disease associations from automated text-mining of biomedical literature
Measurement: association by text-mining

Genes (14):
PNMT, PRRC2A, MAPK14, MAPK3, NFKBIA, MAPK8, CASP9, CDK2, CDK4, BCL2L1, JUN, CAT, FN1, MMP9
